# mesenchymal cell proliferation involved in lung development (GO:0060916)

Organism: Rattus norvegicus
Source: miEAA, GO Annotations indirect mature

microRNAs (1):
rno-miR-200a-3p
